H3K23ac_H1
Homo sapiens, Harmonizome dataset Roadmap Epigenomics Histone Modification Site Profiles

Set type: histone modification site profile
Association: gene-histone modification site profile associations by modification of histone near gene in cell or tissue
Measurement: histone DNA-binding by ChIP-seq

Genes (795):
AACS, AADACL3, AARSD1, AASDHPPT, ABCE1, ABI2, ABITRAM, ACAD8, ACAP2, ACBD5, ACIN1, ACP6, ACSBG1, ACTA1, ACTA2, ACTR3, ACY1, ADAM23, ADAM9, ADO, ADRB3, AFF4, AGL, AHNAK, AHSA2P,
AKAIN1, AKAP9, ALG5, AMZ2P1, ANAPC10, ANAPC13, ANKHD1, ANKHD1-EIF4EBP3, ANKIB1, ANKRD12, ANKRD13C, ANKRD17, ANKRD27, ANKRD29, ANKS3, ANXA7, AP3B1, AP3S1, ARAP3, ARF1, ARHGAP12, ARHGAP26, ARHGAP42, ARHGAP5-AS1, ARHGEF12,
ARID1B, ARL15, ARL6IP1, ARMC9, ASIC2, ASXL3, ATAD1, ATG12, ATG16L2, ATP1B1, ATP5MC2, ATP5PB, ATP5PD, ATP6V1A, ATP6V1C1, ATP8A2, ATP8B1, ATRNL1, ATXN2L, B3GALT5-AS1, B3GALT6, BARD1, BBS4, BCAN, BCL2L11,
BCL2L13, BCLAF1, BEND6, BIRC6, BLVRA, BLVRB, BMP4, BOP1, BPHL, BRI3BP, BRIX1, BUD31, C10orf95, C14orf119, C18ORF21, C1QL3, C2CD2L, C2CD3, C2orf69, C4orf46, C5orf24, CACNA2D1, CACNB4, CACYBP, CALR,
CAPN15, CAPRIN1, CAPZA1, CASC15, CBLN3, CBX3P2, CBX4, CBX5, CC2D1B, CCDC134, CCDC51, CCNJ, CCNL2, CCT4, CCT8, CDC27, CDCA7, CDCA7L, CDH11, CDKN2AIP, CDV3, CELF1, CEP63, CEP78, CERS4,
CERS6, CFL1P1, CFLAR, CGRRF1, CHDH, CHFR, CHPF2, CHTF8, CIPC, CISD3, CLASP1, CLCN2, CLIP1, CLMP, CLN6, CLYBL, CMTM6, CNMD, CNNM2, CNOT10, CNOT2, CNOT8, CNP, COA4, COA6,
COL24A1, COPS2, COQ4, COX11, COX7C, CPD, CPSF3, CPXM1, CRABP2, CRAT, CRTC1, CRYZL1, CSKMT, CSNK1G2, CTCF, CTDSPL, CTDSPL2, CTPS1, CUL9, CXCL5, CYB5R5, CYTH1, DAG1, DBNDD2, DCAF5,
DCAF8, DCPS, DCTN5, DCTN6, DCUN1D1, DDI2, DDX21, DDX6, DEK, DENND10, DENND10P1, DESI2, DHX15, DLGAP1, DLX1, DNA2, DNAAF2, DNAAF8, DNAJA1, DNAJA2, DNAJB1, DNAJB6, DNAJB9, DNAJC13, DNAJC3,
DNPH1, DPY19L4, DPYSL3, DRAM1, DSC2, DSG2, DSP, DUOX2, DUSP19, DUSP2, DUSP4, DYRK3, EBF2, EDIL3, EEF1B2, EEF1G, EFNA3, EID3, EIF4B, EIF4G2, ELP1, EML3, EMSY, EMX2, ENO4,
ENPP1, EOMES, EPHA1, ERP29, ESRP2, ESRRG, ETFDH, ETNK1, ETS1, FAM124A, FAM162A, FBXL5, FBXO5, FEN1, FGFR1OP2, FIGN, FKBP10, FNDC3A, FNTA, FOXD3, FRMD6-AS1, FZD1, FZD6, GAL3ST3, GALK2,
GANC, GAREM1, GARS1, GAS5, GATC, GBX1, GDNF, GLG1, GMPPA, GNAI3, GPAT4, GPBP1, GPBP1L1, GPR162, GREB1L, GRIN2A, GSK3B, GTF2F1, GTF2H1, GTF3C6, H2AC15, H2AC6, H2BC15, H2BC5, H3C12,
H4C2, HADHA, HADHB, HDGFL3, HDHD2, HELLS, HERC4, HES6, HIGD2B, HIPK3, HIVEP3, HMCN1, HNRNPA0, HNRNPD, HNRNPK, HP1BP3, HPS5, HRAS, HS3ST2, HSF1, HSP90B1, HSPA5, HSPA9, HSPD1, HSPE1,
HSPE1-MOB4, HTR7, HTT, IARS1, IFNGR2, IFT140, IGF2BP1, IL23A, ILK, INTS8, IPPK, IQGAP2, IST1, ITGA4, ITGB1BP1, ITPK1, ITPKA, ITSN1, JOSD1, KANK1, KAT6B, KBTBD3, KCNG3, KCNMB4, KCTD13,
KCTD2, KDM1A, KDM5B, KHDRBS2, KIAA0753, KIF20B, KIF2C, KLF13, KLHDC2, KLHL42, KLLN, KPNA2, KPNA6, KRCC1, LAMB1, LAMB2, LAMC2, LAMTOR5, LBX2, LGALS8-AS1, LGR4, LIMS1, LMTK3, LOC100128531, LOC100129620,
LOC100130093, LOC100132356, LOC100506801, LOC148413, LOC344967, LOC389247, LOC728752, LPAR1, LRRC8B, LRRC8C, LRRCC1, LRRTM4, LSM12, LTAP1, LYPD6, MADD, MAFG, MAFG-AS1, MAGEF1, MALSU1, MALT1, MAP2K7, MBD3, MBLAC1, MBTD1,
ME3, MECOM, METAP2, METTL8, MGC45800, MIER3, MIR130A, MIR137, MIR1538, MIR191, MIR302A, MIR302D, MIR3143, MIR3184, MIR3652, MIR367, MIR378D2, MIR423, MIR425, MIR4479, MIR4523, MIR4754, MIR4798, MIR548AD, MIR611,
MIR641, MLXIPL, MMD, MME, MMEL1, MN1, MORC3, MOV10, MRAP2, MRNIP, MROH8, MRPL12, MRPL37, MRPL53, MSH2, MSL2, MSMO1, MT1A, MT1H, MTERF3, MTHFS, MVB12A, MYLK3, MYO6, NADK,
NANP, NAXE, NCCRP1, NCKAP1, NCOA2, NDFIP2, NDUFAF3, NDUFS1, NDUFS6, NES, NFAT5, NFKBID, NFKBIZ, NIF3L1, NIPBL, NIPSNAP2, NIPSNAP3A, NIT1, NKX2-3, NLGN1, NOL7, NOLC1, NPM1, NPM2, NSRP1,
NSUN2, NT5DC2, NT5M, NUDCD2, NUDT15, NUDT21, NUMBL, NUP85, OGFOD1, OGT, OLFM2, ORC3, ORC6, OSBP2, OSBPL1A, OSBPL8, OSER1, OSR2, OTX1, P4HA3, P4HTM, PACSIN3, PAICS, PALB2, PALD1,
PALM2AKAP2, PALS2, PAQR8, PARVA, PCBP1, PCM1, PCNA-AS1, PCNP, PDIK1L, PDS5B, PEG10, PEX2, PEX39, PFAS, PFDN2, PFN1, PGAP1, PGGHG, PGLS, PHACTR4, PHLDA2, PIGP, PIKFYVE, PIM2, PIP4P2,
PITX1, PLAG1, PLCL2, PLEKHG3, PLEKHH3, PLOD1, PLPP2, PLPPR5, PLXDC2, PM20D2, POLD2, POLR1H, POU2F1, PPAT, PPHLN1, PPIL6, PPME1, PPP1R12A, PPP1R14B, PPP2R1B, PPP3CA, PPP3CA-DT, PPP4R3A, PRDX2, PRICKLE1,
PRKAA2, PRKAR1A, PRKCH, PRMT1, PRORSD1P, PRPF39, PRR12, PRRT4, PTAR1, PTBP2, PTEN, PTGES3, PTP4A1, PTP4A2, PTPA, PTPDC1, PTPRU, RAB34, RAB39A, RABGAP1, RAD23B, RAD51, RAD54L, RAET1K, RALYL,
RAP2B, RARS2, RAVER1, RB1CC1, RBM25, RBM26, RBMS1, RCBTB1, RCBTB2, REEP3, RELL1, REV3L, RGMA, RGS9BP, RIC8B, RMI1, RNF135, RNF138P1, RNF139, RNF146, RNF168, RNF217-AS1, RNPEP, ROM1, RPL15,
RPL22, RPL5, RPP25L, RPS13, RPS2, RPS21, RPS25, RPS5, RPS6, RPS6KA4, RRAGA, RRM2B, RRP8, RTN4RL2, RUNDC1, RXRA, SAMD10, SBF1, SCAND1, SCLY, SCN8A, SDF4, SDHD, SEC11A, SELENOI,
SEMA3B, SENP6, SERBP1, SERGEF, SETMAR, SFT2D3, SGCE, SHANK3, SIGMAR1, SLC12A2, SLC16A5, SLC20A2, SLC25A10, SLC2A12, SLC2A8, SLC35E3, SLC39A13, SLC49A3, SLC4A11, SLC6A15, SLC6A20, SLC6A6, SLC71A1, SLC9A3-OT1, SMAD1,
SMARCE1, SMIM15, SMPD2, SNORA57, SNORD101, SNORD26, SNORD27, SNORD28, SNORD45A, SNORD46, SNORD49A, SNORD49B, SNORD52, SNORD55, SNORD74, SNORD83B, SNORD96A, SNX13, SNX32, SOD1, SORD, SOX1, SOX21, SPATS2, SPIRE2,
SPRYD3, SPTAN1, SRD5A1, SREK1, SRP54, SRRM1, SRRM2, SRSF1, SRSF8, SS18L1, ST13, ST7L, STAT6, STRADA, STRN3, STXBP4, SUPT3H, SUV39H2, SYNE3, TAF5L, TAOK1, TBC1D1, TBK1, TBP, TCEA3,
TCERG1, TEC, TENT5A, TFCP2, TGFA, TGFBRAP1, THAP5, THYN1, TICAM2, TIGD4, TIMM8B, TIPIN, TJP2, TM2D1, TMA7, TMCO1, TMEM116, TMEM126B, TMEM131L, TMEM229A, TMEM237, TMEM258, TMEM38A, TMEM64, TMEM87A,
TNFAIP2, TOMM20, TOMM34, TOMM70, TOR1AIP1, TOR3A, TPRA1, TPT1, TPX2, TRAF2, TRAF3IP2-AS1, TRAF6, TRAF7, TRIAP1, TRIM52, TRIP12, TRPC1, TRPM7, TRUB2, TSC22D1, TSNAX, TSNAX-DISC1, TTC3, TTC41P, TUT4,
TXNDC17, TXNDC5, UBALD1, UBAP2L, UBE2E3, UBE3A, UBR4, UBTD1, UFM1, ULBP1, UNC79, UQCRC1, URB2, USO1, USP12, USP22, USP34, USP49, USPL1, UTP18, UTP4, VAMP4, VASP, VEZF1, VEZT,
VPS28, VPS35, VSNL1, WDFY3, WDFY3-AS2, WDR26, WDR77, WDR89, WNK1, WSCD1, WTIP, XBP1, XPA, YAE1, YAP1, YOD1, ZBED5, ZBTB1, ZBTB35, ZCCHC2, ZCCHC3, ZCRB1, ZDHHC14, ZFAND6, ZFP64,
ZKSCAN7, ZNF135, ZNF146, ZNF148, ZNF503, ZNF518A, ZNF527, ZNF546, ZNF565, ZNF566, ZNF589, ZNF592, ZNF613, ZNF644, ZNF649, ZNF853, ZNF93, ZNHIT6, ZSWIM5, ZZZ3
